Gene list: Subaortic Stenosis
Species: Homo sapiens
Database: Enrichr library GeDiPNet 2023
Set type: genes associated with a disease
Resource: http://gedipnet.bicnirrh.res.in/

Genes (17):
FGFR1, IFIH1, POMC, BUB3, ZEB2, MYH6, MYLK2, MYH7, PTPN11, BUB1B, MED13, BUB1, WDPCP, CAV3, TRIP13, CEP57, TAB2
